# Abnormal cellular phenotype

Organism: Homo sapiens
Source: Human Phenotype Ontology gene annotations
Further genes annotated only to more specific terms: 746

An anomaly of cellular morphology or physiology.

Genes with this phenotype in their diseases (5):
- KIF23 (kinesin family member 23): Congenital dyserythropoietic anemia type III (ORPHA:98870, frequent)
- LMNA (lamin A/C): Restrictive dermopathy (ORPHA:1662, very frequent)
- NEUROG3 (neurogenin 3): Enteric anendocrinosis (ORPHA:83620, frequent)
- RACGAP1 (Rac GTPase activating protein 1): Congenital dyserythropoietic anemia type III (ORPHA:98870, frequent)
- ZMPSTE24 (zinc metallopeptidase STE24): Restrictive dermopathy (ORPHA:1662, very frequent)

Identifier: HP:0025354
Parent terms: is a Phenotypic abnormality
Child terms with annotated genes: Abnormal cellular physiology (666); Abnormal cell morphology (98); Abnormal flow cytometry test result (2)
